Organism: Homo sapiens
Source: miEAA, miRTarBase mature

microRNAs (47):
- hsa-miR-3692-5p
- hsa-miR-3650
- hsa-miR-6868-3p
- hsa-miR-4691-5p
- hsa-miR-5589-5p
- hsa-miR-548av-3p
- hsa-miR-4659a-3p
- hsa-miR-4287
- hsa-miR-26a-1-3p
- hsa-miR-6749-3p
- hsa-miR-766-3p
- hsa-miR-4731-5p
- hsa-miR-619-5p
- hsa-miR-4713-5p
- hsa-miR-4755-5p
- hsa-miR-3667-3p
- hsa-miR-211-5p
- hsa-miR-623
- hsa-miR-4667-3p
- hsa-miR-6504-3p
- hsa-miR-552-3p
- hsa-miR-5088-3p
- hsa-miR-6792-3p
- hsa-miR-5006-3p
- hsa-miR-4685-3p
- hsa-miR-26a-2-3p
- hsa-miR-7113-3p
- hsa-miR-1237-3p
- hsa-miR-6875-3p
- hsa-miR-3934-5p
- hsa-miR-4659b-3p
- hsa-miR-3127-3p
- hsa-miR-6756-3p
- hsa-miR-6867-3p
- hsa-miR-1470
- hsa-miR-877-3p
- hsa-miR-4469
- hsa-miR-6506-5p
- hsa-miR-3177-5p
- hsa-miR-484
- hsa-miR-7151-3p
- hsa-miR-204-5p
- hsa-miR-1248
- hsa-miR-6731-3p
- hsa-miR-5089-5p
- hsa-miR-629-3p
- hsa-miR-1-3p

microRNA set: ZNF48
